# resistance to chemicals: decreased (ethanesulfonate)

Organism: Candida albicans SC5314
Source: Candida Genome Database phenotype annotations

Genes whose perturbation gives this phenotype (2):
- HAT1 (histone acetyltransferase catalytic subunit): null, homozygous diploid, classical genetics PMID:23075292
- HAT2 (Hat2p): null, homozygous diploid, classical genetics PMID:23075292

Parent terms: is a resistance to chemicals: decreased
